Organism: Homo sapiens
Source: Harmonizome dataset NURSA Protein-Protein Interactions
Set type: interacting protein
Association: protein-protein associations by co-occurrence of proteins in complexes recovered using IP-MS
Measurement: protein complex by immuno-precipitation followed by mass spectrometry

Genes (1):
MCCC2

Gene list: MCCC1
methylcrotonoyl-CoA carboxylase 1 (alpha). This gene encodes the large subunit of 3-methylcrotonyl-CoA carboxylase. This enzyme functions as a heterodimer and catalyzes the carboxylation of 3-methylcrotonyl-CoA to form 3-methylglutaconyl-CoA. Mutations in this gene are associated with 3-Methylcrotonylglycinuria, an autosomal recessive disorder of leucine catabolism. [provided by RefSeq, Jul 2008] (NCBI Entrez Gene Database, 56922)
Link: http://www.ncbi.nlm.nih.gov/gene/56922
